Organism: Homo sapiens
Source: Enrichr library Rummagene kinases
Set type: gene sets mined from supplementary tables of open-access papers
Resource: https://rummagene.com/

Genes (15):
- APC (APC regulator of Wnt signaling pathway)
- ARID1A (AT-rich interaction domain 1A)
- ATM (ATM serine/threonine kinase)
- BAP1 (BRCA1 associated deubiquitinase 1)
- BAX (BCL2 associated X, apoptosis regulator)
- CADM2 (cell adhesion molecule 2)
- CASP8 (caspase 8)
- CBFB (core-binding factor subunit beta)
- CDH1 (cadherin 1)
- CDKN1B (cyclin dependent kinase inhibitor 1B)
- FTO (FTO alpha-ketoglutarate dependent dioxygenase)
- GATA3 (GATA binding protein 3)
- KDM6A (lysine demethylase 6A)
- NF2 (NF2, moesin-ezrin-radixin like (MERLIN) tumor suppressor)
- PTEN (phosphatase and tensin homolog)

Gene list: PMC9762330-can-21-2555 Supplementary Table 1 suppst1.xlsx-Full PIK3CA Network-gene1 PIK3CA
Study: PMC9762330
